Organism: Homo sapiens
Source: Enrichr library GO Biological Process 2026
Set type: genes annotated to a Gene Ontology biological process
Resource: http://www.geneontology.org/

Genes (38):
- ADAR (adenosine deaminase RNA specific)
- AGO1 (argonaute RISC component 1)
- AGO2 (argonaute RISC catalytic component 2)
- AGO3 (argonaute RISC catalytic component 3)
- AGO4 (argonaute RISC component 4)
- ARB2A (ARB2 cotranscriptional regulator A)
- CELF1 (CUGBP Elav-like family member 1)
- CLP1 (cleavage factor polyribonucleotide kinase subunit 1)
- CNOT7 (CCR4-NOT transcription complex subunit 7)
- DHX9 (DExH-box helicase 9)
- DICER1 (dicer 1, ribonuclease III)
- DNMT3A (DNA methyltransferase 3 alpha)
- EXD1 (exonuclease 3'-5' domain containing 1)
- EZH2 (enhancer of zeste 2 polycomb repressive complex 2 subunit)
- FKBP6 (FKBP prolyl isomerase family member 6 (inactive))
- HELZ (helicase with zinc finger)
- HELZ2 (helicase with zinc finger 2)
- HNRNPK (heterogeneous nuclear ribonucleoprotein K)
- HNRNPU (heterogeneous nuclear ribonucleoprotein U)
- MAEL (maelstrom spermatogenic transposon silencer)
- MOV10 (Mov10 RNA helicase)
- MOV10L1 (Mov10 like RNA helicase 1)
- NCBP1 (nuclear cap binding protein subunit 1)
- NCBP2 (nuclear cap binding protein subunit 2)
- NCBP3 (nuclear cap binding subunit 3)
- NRDE2 (NRDE-2, necessary for RNA interference, domain containing)
- PABPC1 (poly(A) binding protein cytoplasmic 1)
- PIWIL1 (piwi like RNA-mediated gene silencing 1)
- PIWIL2 (piwi like RNA-mediated gene silencing 2)
- PIWIL3 (piwi like RNA-mediated gene silencing 3)
- PIWIL4 (piwi like RNA-mediated gene silencing 4)
- PRKRA (protein activator of interferon induced protein kinase EIF2AK2)
- SPEN (spen family transcriptional repressor)
- TARBP2 (TARBP2 subunit of RISC loading complex)
- TNRC6B (trinucleotide repeat containing adaptor 6B)
- TSN (translin)
- TSNAX (translin associated factor X)
- ZNFX1 (zinc finger NFX1-type containing 1)

Set: Regulatory ncRNA-mediated Gene Silencing (GO:0031047)
